Disease: osteogenesis imperfecta, type 23
Species: Homo sapiens
Database: GenCC gene-disease validity submissions
Identifier: MONDO:0957988

Genes (1):
- PHLDB1 (pleckstrin homology like domain family B member 1): moderate (autosomal recessive, PanelApp Australia) PMID:36543534
